Organism: Gallus gallus
Source: miEAA, miRBase Seed family mature

microRNAs (1):
gga-miR-1577

microRNA set: UCAGGGG
